Organism: Homo sapiens
Source: Harmonizome dataset HMDB Metabolites of Enzymes
Set type: metabolite
Association: protein-metabolite associations by manual literature curation
Measurement: association by literature curation

Genes (34):
- CD36 (CD36 molecule (CD36 blood group))
- LPL (lipoprotein lipase)
- CEL (carboxyl ester lipase)
- LIPF (lipase F, gastric type)
- APOB (apolipoprotein B)
- CETP (cholesteryl ester transfer protein)
- PNLIPRP2 (pancreatic lipase related protein 2 (gene/pseudogene))
- CPT2 (carnitine palmitoyltransferase 2)
- CPT1A (carnitine palmitoyltransferase 1A)
- DGAT1 (diacylglycerol O-acyltransferase 1)
- SLC27A1 (solute carrier family 27 member 1)
- APOC3 (apolipoprotein C3)
- PNLIPRP1 (pancreatic lipase related protein 1)
- PNLIP (pancreatic lipase)
- APOA4 (apolipoprotein A4)
- MOGAT2 (monoacylglycerol O-acyltransferase 2)
- LIPE (lipase E, hormone sensitive type)
- MGLL (monoglyceride lipase)
- LIPC (lipase C, hepatic type)
- LIPG (lipase G, endothelial type)
- PNPLA4 (patatin like domain 4, phospholipase and triacylglycerol lipase)
- MOGAT3 (monoacylglycerol O-acyltransferase 3)
- PLB1 (phospholipase B1)
- CPT1B (carnitine palmitoyltransferase 1B)
- APOA1 (apolipoprotein A1)
- MOGAT1 (monoacylglycerol O-acyltransferase 1)
- DGAT2 (diacylglycerol O-acyltransferase 2)
- APOA5 (apolipoprotein A5)
- CES1 (carboxylesterase 1)
- LIPA (lipase A, lysosomal acid type)
- P4HB (prolyl 4-hydroxylase subunit beta)
- PNPLA3 (patatin like domain 3, 1-acylglycerol-3-phosphate O-acyltransferase)
- APOE (apolipoprotein E)
- MTTP (microsomal triglyceride transfer protein)

Gene set: TG(20:1(11Z)/22:4(7Z,10Z,13Z,16Z)/22:6(4Z,7Z,10Z,13Z,16Z,19Z))
Link: http://www.hmdb.ca/metabolites/HMDB50716
